Organism: Homo sapiens
Source: Enrichr library ARCHS4 IDG Coexp
Set type: genes whose expression correlates most with the named gene across public RNA-seq samples
Resource: http://amp.pharm.mssm.edu/archs4

Genes (299):
AC004987.9, AC005077.14, AC130709.1, ACKR5, ACSBG2, ACTL7A, ACTL7B, ACTRT2, ADAM6, AGAP13P, AKAP1, AKAP3, AKAP4, AL121578.7, AL356053.1, ALMS1, ANKRD30BP3, ANKRD53, ANTXRL, AP2A1, AXDND1, BOD1L2, BPIFA3, C10orf120, C10orf62,
C11orf42, C16orf78, C16orf82, C20orf141, C20orf173, C21orf140, C22orf46P, C2orf78, C3orf22, CABS1, CABYR, CALR3, CAPZA3, CATSPERZ, CBY2, CCDC136, CCDC185, CCDC187, CCDC188, CCDC196, CCDC54, CCDC63, CCDC9, CDK11A, CFAP144P1,
CH507-42P11.2, CIMAP1D, CLK2P1, CLPB, COX8C, CPAP, CRISP2, CST13P, CTA-246H3.8, CTAGE1, CTB-134H23.2, CTD-2008P7.6, CYP11B1, DBIL5P, DCAF1, DNAJB3P, DNAJB7, DNAJB8, DNAJC4, DRICH1, DUSP21, EIF4BP8, ELOA2, ERICH2, ETNK2,
EVX1, EVX2, FAM153A, FAM153B, FAM187B, FAM217A, FAM238B, FBXO39, FNDC8, FSCB, FUNDC2P2, GARIN1A, GARIN1B, GARIN2, GARIN3, GARIN4, GARIN5B, GARIN6, GGN, GIGYF2, GOLGA2P6, GOLGA6B, GOLGA6C, GOLGA6D, GOLGA6L10,
GOLGA6L17P, GOLGA6L2, GOLGA6L22, GOLGA6L3P, GOLGA6L5P, GOLGA6L6, GOLGA6L7, GOLGA8F, GOLGA8G, GOLGA8K, GOLGA8O, GOLGA8T, GTF2IP12, GTF2IP20, GTSF1L, H1-7, H1-9P, HCN4, HDAC11, HLA-F, HMGB4, HNRNPLP2, HOMER2P1, HOMER2P2, HSFY1P1,
HSFY2, HSPA1L, IQCF4P, ISG20L2, KIF2B, KLHL10, LELP1, LMNTD2, LOXHD1, LRRC74A, LRTM3, MARCHF10, MEX3B, MROH2B, MROH5, MROH7, MS4A14, MTRNR2L11, MYH7B, NEFHP1, NPIPB4, NPIPB6, NSUN4, NT5C1B, NT5DC4,
NUPR2, ODF1, ODF2, OR11K1P, OR2H1, OR7E101P, OR7E156P, OXCT2, PCSK4, PGK2, PHF7, PLCZ1, PPP1R2C, PRM1, PRM2, PRM3, PRNT, PROCA1, PRR30, PRSS37, PRSS58, RAB11FIP5, RAD21L1, RGPD3, RGS22,
RNASE11, RNASEH1P2, RNF133, RNF148, RNF151, RP11-100G15.12, RP11-1023L17.2, RP11-104H15.12, RP11-114H24.2, RP11-1379J22.7, RP11-147L13.7, RP11-160C18.2, RP11-244K5.6, RP11-249L12.1, RP11-24M17.5, RP11-266L9.3, RP11-294C11.11, RP11-360D2.1, RP11-384K6.6, RP11-402G3.5, RP11-403F21.4, RP11-404K5.2, RP11-457D20.2, RP11-483E23.2, RP11-486O13.5,
RP11-526D8.7, RP11-527L4.9, RP11-566K19.5, RP11-578F21.4, RP11-613H2.1, RP11-632K20.6, RP11-727F15.14, RP11-798K23.3, RP11-823P9.3, RP11-848G14.5, RP11-91K8.4, RP11-974F13.5, RP11-98J23.1, RP13-254B10.1, RP4-816N1.8, RP5-860F19.8, RTP5, SEPTIN4, SH3GL3, SLC35G6, SLC6A10P, SLFNL1, SMCP, SMKR1, SORBS3,
SOX30, SPACA3, SPACA4, SPAM1, SPANXN2, SPANXN5, SPATA12, SPATA3, SPATA31A1, SPATA31A3, SPATA31A5, SPATA31C1, SPATA31C2, SPATA31D1, SPATA31D3, SPATA31D4, SPATA31D5P, SPATA31E1, SPATA31F1, SPATA31F2P, SPATA32, SPATC1, SPEM1, SPPL2C, SPZ1,
SRRM5, STPG3, SUMO1P1, TBATA, TBC1D26, TBC1D28, TBC1D29P, TBC1D3, TBC1D3B, TBC1D3G, TBC1D3P1, TBC1D3P2, TCP11, TEKT5, TEX38, TEX44, TEX55, TEX56P, TMCO5A, TMCO5B, TMEM191A, TMEM191B, TMEM191C, TMEM31, TMPRSS4,
TNP1, TNP2, TP53TG5, TPD52L3, TPPP2, TRIM17, TRIM42, TSKS, TSPAN16, TSSK1B, TSSK2, TSSK3, TTLL8, TXNDC2, U51561.1, UBE2U, UBL4B, UBQLN3, UBQLNL, VN1R32P, ZDHHC19, ZMYND15, ZNF513, ZSWIM9

Gene list: TSSK6 IDG kinase ARCHS4 coexpression
